Late chronotype
Homo sapiens, Human Phenotype Ontology gene annotations

A tendency towards waking up very late in the morning and staying up late at night.

Identifier: HP:0031874
Synonyms: Delayed sleep onset
Parent terms: is a Sleep-wake cycle disturbance

Genes with this phenotype in their diseases (1):
- CHD8 (chromodomain helicase DNA binding protein 8): intellectual developmental disorder with autism and macrocephaly (OMIM:615032, 1/1)
